Gene list: PMC12263605-DataSheet1.pdf-412-WT1_WT1
Species: Homo sapiens
Database: Harmonizome dataset Rummagene Transcription Factor Associations 2026
Study: PMC12263605
Set type: transcription factor
Association: gene-transcription factor associations from automated text-mining of biomedical literature
Measurement: association by text-mining

Genes (40):
ADA2, AGT, AIRE, ARR3, ATXN7, CAPN3, CD4, CD63, CEP19, CHRDL1, CLCN1, CRP, DKK1, EFEMP1, ERCC6, ERCC8, GATM, GRK1, GRK7, HCN1, HLA-DRB1, HPD, IFT27, IFT74, IFT88,
IL4, LZTFL1, MMACHC, OVOL2, PRPF4, REEP6, SCLT1, SLC1A3, TAB2, TFAP2A, TP63, TRPM1, UBIAD1, WDPCP, WDR45
